Cell type: Plasma cell, Lymphoid tissue
Species: Mus musculus
Database: CellMarker 2.0
Cell Ontology: CL:0000786
Tissue: Lymphoid tissue
Condition: normal

Marker genes (11):
- Ptprc (protein tyrosine phosphatase receptor type C): reported as CD45R; company (PMID )
- Tnfrsf13b (tumor necrosis factor receptor superfamily, member 13b): company (PMID )
- Ighd (immunoglobulin heavy constant delta): reported as IgD; company (PMID )
- Irf4 (interferon regulatory factor 4): company (PMID )
- Prdm1 (PR domain containing 1, with ZNF domain): company (PMID )
- Sdc1 (syndecan 1): reported as CD138; company (PMID )
- Il6ra (interleukin 6 receptor, alpha): reported as CD126; company (PMID )
- Cd320 (CD320 antigen): company (PMID )
- Tnfrsf17 (tumor necrosis factor receptor superfamily, member 17): reported as BCMA; company (PMID )
- Xbp1 (X-box binding protein 1): company (PMID )
- Cxcr4 (C-X-C motif chemokine receptor 4): reported as CD184; company (PMID )
